Gene list: Increased Heart Right Ventricle Size MP:0010563
Species: Mus musculus
Database: Enrichr library MGI Mammalian Phenotype Level 4 2024
Set type: genes associated with a phenotype
Resource: http://www.informatics.jax.org/

Genes (10):
- Adam19 (ADAM metallopeptidase domain 19)
- Baz1b (bromodomain adjacent to zinc finger domain, 1B)
- Hif3a (hypoxia inducible factor 3, alpha subunit)
- Igf2r (insulin-like growth factor 2 receptor)
- Klf3 (Kruppel-like transcription factor 3 (basic))
- Ldb3 (LIM domain binding 3)
- Ndufs6 (NADH:ubiquinone oxidoreductase core subunit S6)
- Nos3 (nitric oxide synthase 3, endothelial cell)
- Ntf3 (neurotrophin 3)
- Ppp3r1 (protein phosphatase 3, regulatory subunit B, alpha isoform (calcineurin B, type I))
